Organism: Rattus norvegicus
Source: Gene Ontology annotations
Aspect: biological process
Evidence codes: IMP mutant phenotype

Genes annotated directly (1):
- Map2k1 (mitogen activated protein kinase kinase 1): involved in, IMP PMID:9458043

Further genes annotated to more specific terms (10):
Golga2, Pdcd10, Plk3, Vrk1, Cdk1, Vps13b, Stk25, Vcpip1, Stx5, Ywhaz

GO term: Golgi inheritance
The partitioning of Golgi apparatus between daughter cells at cell division.
Identifier: GO:0048313
Synonyms: Golgi apparatus inheritance; Golgi division; Golgi partitioning
Parent terms: is a Golgi organization; is a organelle inheritance
Child terms with annotated genes: Golgi disassembly (5); Golgi reassembly (5)
